Organism: Homo sapiens
Source: Enrichr library Rare Diseases AutoRIF ARCHS4 Predictions
Set type: genes associated with a disease
Resource: https://amp.pharm.mssm.edu/geneshot/

Genes (200):
ABRA, AC013461.1, ACO2, ACTA1, ACTN2, ACTN3, ADPRHL1, ADSS1, AGL, ALPK3, AMPD1, ANKRD2, ANKRD23, APOBEC2, ART1, ASB10, ASB2, ASB5, ATP2A1, ATP2A2, BIN1, BTBD1, C10orf71, CA3, CACNA1S,
CACNG1, CALML6, CAND2, CASQ1, CASQ2, CAVIN4, CH17-472G23.4, CKM, CKMT2, CLCN1, CLIC5, CMYA5, COQ8A, CORO6, COX6A2, CRAT, CSRP3, CYB5R1, DCAF6, DES, DHRS7C, DNASE1L1, DUSP13B, DUSP29, DVL1,
EHBP1L1, ENO3, ESRRA, FBP2, FBXO40, FHL1, FHL3, FITM1, FLII, FXYD1, FYCO1, GAMT, GPD1L, GYS1, HHATL, HJV, HRC, HSPB2-C11orf52, HSPB6, HSPB7, HSPB8, ITGA7, JPH1, JPH2, KCNJ12,
KIF13A, KIF1C, KLHL31, KLHL38, KLHL40, KLHL41, LDB3, LDHD, LMOD2, LRRC14B, LRRC2, LRRC20, LRRC39, MAP4, MB, MFN2, MYADML2, MYBPC1, MYBPC2, MYF6, MYH1, MYH2, MYH7, MYL1, MYL11,
MYL3, MYLK2, MYO18A, MYO18B, MYOM1, MYOM2, MYOM3, MYOT, MYOZ1, MYOZ2, MYOZ3, MYPN, NEB, NFE2L1, NRAP, NT5C1A, OBSCN, OGDH, OPTN, PACSIN3, PDE4DIP, PDLIM3, PEBP4, PERM1, PFKFB1,
PFKM, PGAM2, PGM1, PHKA1, PLPP7, PPDPFL, PPP1R3A, PPP1R3C, PRKACA, PRKAG3, PROB1, PTP4A3, PYGM, RBM24, RP11-766F14.2, RPL3L, RPL7P3, RTN2, RYR1, S100A1, SCN4A, SEMA6C, SGCA, SGCG, SH3BGR,
SHISA4, SLC20A2, SLC25A4, SLN, SMCO1, SMPX, SMTNL1, SMTNL2, SMYD1, SNTA1, SPEG, SRL, SRPK3, STAC3, STBD1, STYXL2, SVIL, SYNM, SYNPO, SYNPO2L, SYPL2, TACC2, TCAP, TCEA3, TMEM38A,
TMEM52, TMOD4, TNNC1, TNNC2, TNNI1, TNNI2, TNNT1, TNNT3, TPM2, TRDN, TRIM54, TRIM63, TRIP10, TTN, TXLNB, UCP3, UNC45B, USP13, VGLL2, WI2-1896O14.1, XIRP1, XIRP2, YBX3, YIPF7, ZBTB47

Gene list: Distal myopathy Markesbery-Griggs type
